Organism: Homo sapiens
Source: Harmonizome dataset CCLE Cell Line Gene CNV Profiles
Set type: cell line
Association: gene-cell line associations by copy number variation of gene across cell lines
Measurement: copy number variation by microarray

High copy number (903):
ADAMTS2, TMEM163, CEP55, RPP30, ANKRD1, HTR7, MARK2P9, NUDT9P1, MARCHF5, LINC00502, INA, RPEL1, NT5C2, PCGF6, HHEX, NDUFB8, SEC31B, SNORA12, CWF19L1, WNT8B, BLOC1S2, SCD, OLMALINC, CNNM1, NKX2-3,
DNTT, OPALIN, MIR1287, LOXL4, TM9SF3, TLL2, ENTPD1, PIK3AP1, PPP1R3C, TNKS2, CYP26C1, CYP26A1, FGFBP3, BTAF1, MYOF, CYP2C8, CYP2C9, CC2D2B, CPEB3, PCGF5, CYP2C18, EXOC6, PKD2L1, ACSM6, PDLIM1,
GOT1, HIF1AN, IDE, KIF11, KCNIP2, KCNIP2-AS1, NPM3, FGF8, OGA, ALDH18A1, TCTN3, BTRC, SLIT1-AS1, LCOR, HPS1, MIR4685, SLC25A18, PYROXD2, MIR3158-2, MIR3158-1, CHUK, CPN1, DPCD, POLL, FBXW4,
ERLIN1, CUTC, ENTPD7, SORBS1, COX15, SLC25A28, LGI1, RBP4, PDE6C, FFAR4, BLNK, MIR3157, R3HCC1L, PIPSL, AS3MT, CNNM2, CYP17A1, BORCS7-ASMT, BORCS7, HECTD2, HECTD2-AS1, CYP2C19, HELLS, RGR, GPR15LG,
GHITM, LRIT2, LRIT1, LINC00865, MARVELD1, MIR346, PPRC1, NOLC1, HPS6, FRAT1, ARHGAP19, PITX3, ELOVL3, ANKRD2, C10orf62, FRA10AC1, CALHM2, NOC3L, ZNF518A, PLCE1-AS1, GOLGA7B, CRTAC1, PLCE1, SERPINB3, MIR4682,
LINC00858, SLC35G1, TBC1D12, MMS19, FRAT2, UBTD1, CDHR1, KIF20B, FLJ37201, DNMBP, DNMBP-AS1, MIR107, SFRP5, ZFYVE27, PANK1, LDB1, OPN4, SH3PXD2A-AS1, GRID1-AS1, TAF5, GLUD1, ADIRF, MMRN2, SNCG, XPNPEP1,
MIR1307, ADD3-AS1, ATP5MK, ADD3, ARMH3, PRLHR, PI4K2A, FAM204A, PRDX3, SFXN4, MORN4, RAB11FIP2, HOGA1, CALHM3, CASC2, ACTR1A, FBXL15, NFKB2, PSD, C10orf95, C10orf95-AS1, MIR146B, CUEDC2, LBX1, LBX1-AS1,
GBF1, CALHM1, ADRA2A, RPL13AP6, BBIP1, PDCD4-AS1, SHOC2, MIR4680, PDCD4, INSYN2A, SLC68A1, RRP12, AVPI1, CCNJ, SLC16A12, IFIT5, IFIT1B, IFIT1, WAPL, BMPR1A, AGAP11, FAM25A, LDB3, C10orf120, NPS,
SMNDC1, SMC3, SORCS3, DUSP5, RBM20, GPAM, SLK, MIR4681, MXI1, ABCC2, NANOS1, SNORA19, EIF3A, COL17A1, MIR936, SFR1, CACUL1, DENND10, NEURL1, PDCD11, LIPM, LIPJ, LIPF, LIPN, SH3PXD2A,
EXOSC1, PGAM1, RNLS, ZDHHC16, MIR548Q, LIPK, TIAL1, BAG3, RGS10, C10orf90, TRIM8, C10orf88, FAM24B, LOC399815, CUZD1, FAM24B-CUZD1, DMBT1L1, SEMA4G, MRPL43, TWNK, LZTS2, KAZALD1, PDZD7, MIR608, SFXN3,
TLX1NB, TLX1, MCMBP, SEC23IP, CCSER2, SLF2, ENTPD1-AS1, MKI67, MGMT, ARL3, IFIT2, IFIT3, MIR4482, GSTO1, GSTO2, ZDHHC6, LIPA, FOXI2, ITPRIP, SORCS1, MIR609, FANK1, STN1, HPSE2, FAM24A,
MIR4296, ZRANB1, FAM53B, DCLRE1A, MIR4483, PLEKHS1, NHLRC2, CASP7, HABP2, MIR4679-1, MIR4679-2, CTBP2, ANKRD22, TEX36-AS1, TEX36, SUFU, NRAP, FAS-AS1, FAS, ACTA2, INPP5F, IKZF5, PSTK, WBP1L, ENO4,
PAX2, ARHGAP19-SLIT1, SLIT1, PNLIP, PNLIPRP1, PNLIPRP2, PNLIPRP3, SPMIP5, MIR4678, MINPP1, MIR4295, MIR378C, GFRA1, CCDC172, KLLN, CFL1P1, GLRX3, EBF3, MIR4297, SFXN2, CTAGE7P, C10orf143, CFAP58, CLRN3, BCCIP,
DHX32, MIR4484, ACSL5, PTPRE, OAT, CFAP43, GRK5, CH25H, NKX1-2, STAMBPL1, LHPP, ADRB1, TRUB1, GRID1, FHIP2A, EEF1AKMT2, UROS, LOC283038, FLJ37035, MMP21, AFAP1L2, PLPP4, ATAD1, BUB3, HMX2,
HMX3, ACADSB, SHTN1, KCNK18, EMX2, MIR3663, VAX1, EMX2OS, SLC18A2, ADAM12, BNIP3, PPP2R2D, TCF7L2, SMAD5-AS1, CATSPER3, SLC25A48, LOC340074, IL9, C5orf24, PITX1, CAMLG, DDX46, TXNDC15, MIR4461, PCBD2,
MACROH2A1, NSMCE4A, LINC01164, MIR3941, PLEKHA1, ARMS2, SEC24A, WDR11-DT, HSPA12A, PAPSS2, MIR2110, TDRD1, LOC389332, VWA2, EDRF1, CCDC186, TACC2, DPYSL4, P4HA2, IL3, CSF2, ACSL6, FAM245A, PDZD8, MIR1289-2,
NEUROG1, CXCL14, FSTL4, NKX6-2, DOCK1, DCANP1, TIFAB, LINC02900, STK32C, VTI1A, VTRNA2-1, TGFBI, LECT2, HTRA1, BTBD16, ATE1, GPR26, CHST15, CPXM2, MIR874, SMAD5, ABLIM1, LINC02870, PWWP2B, JAKMIP3,
FNIP1, TUBGCP2, ZNF511, MIR3936HG, MIR202, KNDC1, VENTX, ADAM8, UTF1, RAPGEF6, PDLIM4, MIR3936, ADGRA1, SLC22A4, UBE2B, CDKL3, HSPA4, LRRC27, INPP5A, MYOT, CFAP46, NPY6RP, MIR3661, HNRNPA0, SLC6A10P,
KLHL3, SPOCK1, IL4, IL13, SEPTIN8, CCNI2, ABRAXAS2, KIF3A, SKP1, VDAC1, C5orf15, PPP2CA, FBXL21P, AFF4, LEAP2, UQCRQ, SHROOM1, SOWAHA, GDF9, WDR11, TRPC7, JADE2, SLC29A3, LYRM7, HINT1,
ZCCHC10, CDC42SE2, SLC22A5, PRAP1, FUOM, CALY, IL5, WNT8A, FAM53C, GFRA3, FAM13B, CDC25C, REEP2, FGFR2, LINC01168, PKD2L2, XTBD1, TCF7, RAD50, SNORD98, TET1, SAR1B, CARINH, ECHS1, MIR3944,
IRF1, PAOX, KIF20A, CDC23, BRD8, TCERG1L, TSPAN14, EGR1, KIFBP, DDX21, DDX50, DNA2, SLC25A16, TECTB, ATRNL1, NRG3, MINAR2, NME5, ETF1, SNORD63, SNHG4, SNORA74A, HSPA9, SH2D4B, CCAR1,
HERC4, SIRT1, HNRNPH3, PBLD, ATOH7, RUFY2, PSAP, VSIR, PCBD1, SGPL1, UNC5B-AS1, UNC5B, PRF1, ADAMTS19, MIR4633, ISOC1, MIR4460, LRRTM2, SRGN, DYDC1, DYDC2, MAT1A, STOX1, SPOCK2, DNAJB12,
C10orf105, COL13A1, ANAPC16, PIK3R3, CDH23, TBATA, LRMDA, PPIC, PRDM6, SNX24, MICU1, SPRN, SLC27A6, ECSCR, STING1, UBE2D2, PAIP2, CTNNA1, PRXL2A, MATR3, SIL1, CHSY3, VPS26A, CHST3, MYPN,
CD14, IK, NDUFA2, MIR3655, WDR55, TMCO6, DND1, HARS1, HARS2, ZMAT2, VTRNA1-2, VTRNA1-1, VTRNA1-3, GUCY2GP, DDIT4, ASCC1, CXXC5, MIR4676, CEP120, PRRC1, SNX2, PHAX, SPMIP10, DNAJC18, CTXN3,
SLC23A1, SPATA24, PROB1, MZB1, CSNK1G3, MACROH2A2, TYSND1, AIFM2, SAR1A, IGIP, SUPV3L1, HK1, HKDC1, ANXA2P3, TACR2, SLC35A4, APBB3, MEGF10, PALD1, DNAJC12, OIT3, PLA2G12B, VCL, C10orf55, PLAU,
LMNB1, MARCHF3, C5orf63, GRAMD2B, NEUROG3, FAM241B, ALDH7A1, NODAL, PURA, LRRC20, EIF4EBP2, SLC36A1, SLC36A2, LINC00857, LOC642361, FAT2, SAP30L, HAND1, EIF4EBP3, SRA1, AP3M1, KIF4B, MIR3141, ZNF300, FBN2,
PPIF, ZCCHC24, ANXA7, DNAJC9-AS1, CFAP70, DNAJC9, MRPS16, P4HA1, MSS51, NUDT13, ECD, FAM149B1, SLC36A3, TMEM254, TMEM254-AS1, PSD2, LRRTM3, ZMIZ1-AS1, PPP1R2B, MCU, ZNF608, NPFFR1, PPA1, SGCD, ANXA11,
ANKHD1, ANKHD1-EIF4EBP3, SAP30L-AS1, MFAP3, FAM114A2, LARP1, CNOT8, ZNF503-AS2, ZNF503, ZNF503-AS1, GLUD1P3, BMS1P4, MRPL22, COMTD1, VDAC2, GPX3, ZNF300P1, NMUR2, CCDC69, GM2A, SLC12A2, GEMIN5, PPP3CB, USP54, NRBF2,
PCDHB3, PCDHB2, PCDHB1, ANXA6, PCDHB12, PCDHB11, PCDHB13, SLC4A9, AGAP5, MYOZ1, SYNPO2L, TIMD4, MBL1P, SFTPD, SPARC, LOC100288974, TSPAN15, YIPF5, HAVCR1, HAVCR2, SLC12A2-DT, PFDN1, CYSTM1, G3BP1, JMJD1C-AS1,
CHCHD1, LINC00856, POFUT4, SEC24C, MIR1296, FAXDC2, LSM11, PCDHB18P, PCDHB14, PCDHB15, PCDHB19P, THG1L, SOX30, NIPAL4, PLAC9, GLRA1, PCDHB16, PCDHB7, PCDHB8, PCDHB4, PCDHB5, TNIP1, PCDHAC2, RTKN2, NRG2,
ARID5B, PCDHAC1, PCDHA13, PCDHA12, DMXL1, ZMIZ1, HBEGF, TMEM26, DLG5-AS1, SPINK1, ATOX1, DUSP29, DUSP13B, GALNT10, KAT6B, CDK1, MTG1, GARIN3, MED7, ITK, CYFIP2, FNDC9, GRIA1, MIR3924, NDST2,
ZSWIM8-AS1, ZSWIM8, POLR3A, RPS24, TAF7, SLC25A2, ARHGAP26-AS1, FAM133CP, RHOBTB1, CAMK2G, DLG5, EGR2, ADO, PCDHGB8P, PCDHGC5, PCDHGC4, PCDHGC3, C5orf52, PCDHGA8, PCDHGB5, PCDHGA2, PCDHGB3, PCDHGA5, PCDHGA3, PCDHGA12,
PCDHGA4, PCDHGA7, PCDHGA6, PCDHGA1, PCDHGA11, PCDHGB6, PCDHGA9, PCDHGB4, PCDHGB2, PCDHGA10, PCDHGB1, PCDHGB7, PCDHB9, NUTM2D, ADAM19, PCDHB10, CLINT1, PCDHB17P, PCDHB6, SAMD8, SPINK9, LOC390705, KCNMA1, SCGB3A2, C5orf46,
HMHB1, REEP3, CISD1, TFAM, UBE2D1, LOC100505658, IPMK, LOC729080, PHYHIPL, PCDH12, JMJD1C, ARAP3, RELL2, FCHSD1, HDAC3, DIAPH1, RBM22, SYNPO, CCDC6, LINC01553, DCTN4, MRLN, SLC16A9, ARHGAP26, ZWINT,
NR3C1, MIR5197, GABRA6, GABRB2, CABCOCO1, SPINK14, SPINK6, SPINK7, JAKMIP2, GNPDA1, CCNJL, ADRA1B, RNF14, FABP6, TTC1, PWWP2A, NDST1, CD74, LOC285629, FAM13C, PCDH1, DELE1, STK32A, C1QTNF2, SPINK13,
DPYSL3, LOC285627, IL12B, UBLCP1, JAKMIP2-AS1, CCNG1, NUDCD2, PTTG1, MIR3142, ZBED8, SLU7, MIR146A, TCOF1, RPS14, MTRNR2L5, GABRG2, PPP2R2B-IT1, MYOZ3, IRGM, LOC285626, FBXO38, RNF145, SPRY4, NDFIP1, ATP10B,
HMMR, MAT2B, KCTD16

Low copy number (1767):
COLQ, TTC21A, ADCK1, TCF3, PLA2G4F, TNFRSF8, ZNF606, OSBPL7, HELZ, ADCY5, RAI1, CES1P1, LOC145837, RPLP1, KIF23, RAB11A, C15orf61, IQCH-AS1, SKOR1, CALML4, CLN6, FEM1B, SLC22A14, LCTL, OR4F4,
IGDCC4, IGDCC3, PARP16, MIR4511, DENND4A, CLPX, CILP, PDCD7, UBAP1L, KBTBD13, SPG21, ANKDD1A, RASL12, SLC51B, SNAPC5, SNORD16, RPL4, SNORD18A, SNORD18C, SNORD18B, SCARNA14, TIPIN, PPIB, SNX22, PIF1,
PLEKHO2, MIR4311, ANP32A-IT1, MIR4312, SPESP1, AAGAB, IQCH, MAP2K5, EWSAT1, GLCE, NRXN3, CYP19A1, SMAD6, MIR4722, DIS3L, NR2E3, ADPGK-AS1, SLC24A1, DPP8, CIAO2A, SNX1, MTFMT, HCN4, MIR1272, RBPMS2,
MIR629, TLE3, CORO2B, USP3, CTU2, PCLAF, TMEM14C, SENP8, HIGD2B, MIR630, GOLGA6B, BBS4, LARP6, THAP10, INTS14, HACD3, ZWILCH, REC114, TBC1D21, INSYN1, CD276, DAPK2, OAZ2, LINC00593, ANP32A,
ITGA11, USP3-AS1, FBXL22, C2CD4A, C2CD4B, LACTB, APH1B, TM2D3, CSNK1G1, ADPGK, HEXA-AS1, HEXA, GRAMD2A, TMEM202, CT62, LRRC49, NOX5, MAP2K1, PAQR5, STOML1, LOXL1-AS1, NPTN, LOC283731, ISLR2, ISLR,
STRA6, GOLGA6A, PIAS1, LINS1, ALDH1A3, ASB7, NEO1, VPS13C, RPS27L, TPM1, RAB8B, CA12, MEGF11, MGC15885, MIR190A, TRIP4, TARS3, OR2T34, LOXL1, MIR628, PIGB, SAXO2, SMAD3, OR4F15, OR4F6,
STARD5, TMC3, MIR549A, MEX3B, CFAP161, PIEZO1, LOC100507472, PVT1, POLR2M, FAM219B, MPI, PKM, CHRNA5, CHRNA3, CHRNB4, PIERCE2, CELF6, EDC3, CYP1A1, CLK3, SEMA7A, LOC729739, CYP11A1, HSP90AB4P, LRR1,
RPS29, RPL36AL, MGAT2, DNAAF2, PPCDC, COX5A, RPP25, LINC01599, VCPKMT, NEMF, ARF6, KLHDC2, SPATA41, CPEB1, LINC00488, LINC01205, C3orf85, DPPA2, DPPA4, RSL24D1, OR4F13P, RAB27A, PYGO1, PRTG, IDH3A,
POLE2, KLHDC1, ARID3B, UBL7, UBL7-DT, NEIL1, MIR631, MAN2C1, GOLGA6D, GOLGA6C, MIR4313, CIMAP1C, DNM1P35, COMMD4, SNX33, CSPG4, IMP3, SNUPN, EFL1, CEMIP, SELENOS, SNRPA1, XKR3, ZNF280D, UCK2,
CCPG1, SCAMP2, RCN2, TSPAN3, GCNT3, DNAJA4, SKIC8, FOXB1, CRABP1, EML6, PARP6, HYKK, PSMA4, DNAAF4, BCL2A1, ST20-AS1, ZFAND6, UACA, LMAN1L, ULK3, CPLX3, MIR4513, CSK, LOC645752, FAM81A,
CRTC3, PRMT2IP, SCAMP5, LINC01588, SLTM, ADAMTS7P1, GOLGA6L10, ACSBG1, NECTIN3-AS1, CERS3, FBXO22-AS1, FBXO22, UBE2Q2, PTPN9, HDDC3, MAN2A2, FES, FURIN, PRC1-AS1, PRC1, CD200R1L, GTPBP8, CD200R1, ZBED2, CCDC80, SLC35A5,
RMP64, TAGLN3, MIR567, C3orf52, SLC9C1, GCSAM, TMPRSS7, DRD3, IL16, ZNF80, QTRT2, TLNRD1, MESD, MIR4514, CFAP44-AS1, MESP1, PEX11A, WDR93, PLIN1, ABHD17C, TICRR, LINC00926, C15orf40, RAMAC, WHAMM,
FSD2, SCARNA15, TMX1, LINC00640, L2HGDH, DNAAF4-CCPG1, LINC00597, AQP9, HMG20A, FERMT2, BNIP2, CTSH, MORF4L1, ADAMTS7, IREB2, LOC253044, RASGRF1, GABARAPL3, ST20, LINC00927, RFX7, CYP1A2, LOC283692, LOC338963, AP3B2,
CCDC33, LINC00928, MINDY2, MIR2116, CCNB2, UNC45A, RCCD1, SOS2, LINC00636, RETNLB, LOC91450, TBC1D2B, NECTIN3, SH2D7, NRG4, SIN3A, MIR568, PLCXD2, ABHD10, TIGIT, MIR4446, SPICE1, SIDT1, NAA50, USF3,
KIF7, MIR5094, ARPIN, CHSY1, LOC145783, DMAC2L, CDKL1, ABHD12B, NMB, LINC00933, WDR73, SEC11A, ZSCAN2, SCAND2P, ALPK3, PTGDR, UBE2Q2P1, PTGER2, TXNDC16, GNPNAT1, GTF2A2, NGRN, CIB1, TTLL13, LINGO1,
MIR184, ZNF774, ANKRD34C, FAH, LOC283693, ASB9P1, RHCG, MIR9-3, ATP6V1A, FRMD6-AS1, LDHAL6B, C15orf32, ONECUT1, RNF111, CCDC54, BBX, LINC00635, MIR9-3HG, TYRO3P, ETFA, TRAT1, TLN2, LOC100507217, IDH2, CD96,
ARPIN-AP3S2, AP3S2, HHLA2, BLM, BTLA, PHLDB2, SV2B, ZDHHC23, CCDC191, MESP2, ANPEP, CFAP44, TIPE3, MIR4713, ZBTB20-AS1, AP4E1, DCAF13P3, USP50, CIP2A, BMP4, MIR5580, MIR4515, BNC1, TM6SF1, HDGFL3,
MAP4K5, RTRAF, PYGL, TRIM9, NID2, ERO1A, LOC646938, LEO1, GDPGP1, MNS1, IQGAP1, MTHFS, ST20-MTHFS, FAM174B, MINAR1, TEX9, POLG, MIR1266, ADAM10, BCL2L10, ARPP19, ST8SIA2, LINC00882, TMOD2, USP8,
MIR3175, SEMA4B, DZIP3, IFT57, RLBP1, FANCI, ABHD2, AGO2, MIR548Y, MIR4707, RBM23, C14orf93, HAUS4, PRMT5, AJUBA, OTOA, SPPL2A, TRPM7, GABPB1-IT1, HDC, SLC24A5, CTXN2, MYEF2, KIAA0586, CNIH1,
CGRRF1, GMFB, CDKN3, DACT1, TIMM9, TOMM20L, PSMA3, ATL1, L3HYPDH, GPR135, DHRS7, RPL10L, EID1, GNG2, SLC7A7, PSTPIP1, DTWD1, PDE8A, ARIH1, TMED3, CD47, CHD2, GLDN, FGF7, GNB5,
LYSMD2, PSMB5, CDH24, CEBPE, PSMB11, ATOSA, TMOD3, SCG3, DMXL2, ZNF710, LINC00930, MMP14, MRPL52, RPGRIP1, TOX4, METTL3, RAB2B, SNORD8, SUPT16H, SNORD9, ATG3, OR10G3, SALL2, CBLB, OXA1L,
SLC7A8, BCL2L2, PPP1R3E, HOMEZ, PABPN1, BCL2L2-PABPN1, MIR208A, MYH7, LRRK1, MIR208B, SLC22A17, SNORD127, IL25, CMTM5, EFS, MYH6, NGDN, MYH15, BOC, DDHD1, VPS33B, REM2, NEDD4, MIR4712, GABPB1-AS1,
DUT, LINC00520, TBPL2, WDHD1, SOCS4, SIX1, MAPK1IP1L, MIR211, SLC27A2, FBXO34, DLGAP5, ARID4A, FSCB, ACTR10, MIR548AP, SIX6, LGALS3, C14orf39, SAV1, CCDC175, JKAMP, TTC23, DAD1, LOC283710, RHOV,
ANXA2, CEP152, PSMC6, STYX, AEN, MIR1179, MIR3529, MIR7-2, MORC1, GREM1, KLF13, SCG5, AGBL1-AS1, KLHL25, MIR1276, CHAC1, DLL4, VPS18, CCDC198, NAA30, AP5M1, ARHGAP11A, RGMA, MAPK6, SECISBP2L,
ACIN1, LOC100288069, PCNX4, EFL1P1, CD200, SEL1L, NSMCE3, HNRNPC, DNM1P46, ZNF609, LYSMD4, LINC00924, LOC100289656, WHAMMP2, PML, SMARCB1, GATM, AFG2B, MTMR10, KTN1, KTN1-AS1, FAN1, ACOT6, PNMA1, LOC642366,
ISL1, RPL13AP3, SIX4, DNAL1, ACOT4, MIR4308, TRMT5, FCF1, PROX2, AREL1, RPS6KL1, YLPM1, DLST, PSMA3-AS1, CDC50B, SH3GL3, FOS, PGF, LINC01220, NEK9, TMED10, JDP2, ZNF410, ENTPD5, PTGR2,
LRRC28, MIR4709, NPC2, ISCA2, NIN, SPINT1, EAPP, NUMB, PPM1A, LINC00052, NTRK3-AS1, MRPS11, MRPL46, DET1, ISG20, PSEN1, TMEM260, MFGE8, ZC2HC1C, EIF2B2, MLH3, ACYP1, ADAM20, GLIS1, EXOC5,
RIOX1, ALCAM, GPR137C, MYO5C, CFL2, DISP2, CLEC18C, TERB2, MEF2A, OTX2, AP1G2, FRMD6-AS2, ZFHX2, THTPA, JPH4, FKBP3, DHRS2, DORIP1, PHGR1, LETR1, ANKRD63, PAK6-AS1, CCDC9B, PAK6, PLCB2,
BBOF1, ALDH6A1, SLC28A2, MIR147B, SLC30A4, COXFA4L3, GABPB1, BLOC1S6, ATG14, LRP10, SAMD4A, SLC38A6, GCH1, GPATCH2L, KLHL28, EYA2, DDX19B, MIR4505, CIB2, CGNL1, ADAM20P1, PPP1R14D, SPRNP1, SPTSSA, DCAF4,
IGBP1P1, HAPLN3, NQO1, NOB1, MIR1538, MED6, ARMH4, LOC145474, PTK2, WHAMMP1, GRAMD1C, IVD, KNSTRN, RPUSD2, MRPL42P5, CHST14, BAHD1, MYO5A, C14orf119, LOC729911, EMC4, LPCAT4, NUTM1, EMC7, PGBD4,
PARP8, IRF2BPL, ACOT2, CIPC, CHD8, SGPP1, WDR89, OR10G2, DIO2, MAP3K9, HSF4, MATCAP1, NOL3, FBXL8, EXOC3L1, FBXL9P, TMEM208, ELMO3, E2F4, MIR328, RBM25, FHOD1, SLC9A5, MBIP, PLEKHG4,
TPPP3, THBS1, BUB1B, DUOX1, DUOXA1, DUOXA2, SRP14, EDC4, NRN1L, SRP14-DT, VRTN, SYNDIG1L, OR4E2, SORD, DUOX2, ABCD4, VSX2, TRIM69, PPP2R3C, PTCSC3, NR2F2, MIR1469, PEAK1, HMGN2P46, SQOR,
ABHD4, LINC00648, MNAT1, PRPF39, TMCO5B, ERH, SMG1P7, SLC39A9, PLEKHD1, SYNM, EXD2, TGFB3, PELO, PSMA6, LINC03033, EXOSC6, LOC100506083, DDX19A, DNM1P41, COQ6, FAM161B, SUSD6, LOC100289511, SRSF5, SLC10A1,
GOLGA6L5P, ADAM21, CCDC177, ZFP1, ZNRF1, LDHD, EXD1, MLKL, INSM2, DHRS4-AS1, SYCE1, ST3GAL2, RPAP1, LTK, FCSK, SNORD111, SNX6, SNORD111B, COG4, JMJD7, ZFYVE1, SF3B3, GJD2, ACTC1, VTI1B,
ARG2, RDH11, PIGH, VPS4A, TMED6, NIP7, COG8, PDF, NFAT5, TERF2, SNORD56B, MARVELD3, MIS18BP1, ZNF821, IST1, ATXN1L, SNORA70D, PHLPP2, TMCO5A, LINC02915, SNORD71, TAT, COPS2, NDUFAF4P1, SLC12A4,
DPEP3, CTRL, MIR4716, PSMB10, LCAT, SHC4, NFKBIA, KNL1, NOP10, GCHFR, RAD51-AS1, RMDN3, DNAJC17, ZFYVE19, RAD51, C15orf62, TERB1, DYNC1LI2, NAE1, CA7, CHRM5, KCTD19, LRRC36, CIAO2B, CES4A,
PDP2, CDH16, RRAD, DHRS4L1, HYDIN, ALDH1A2, SEC23A, GEMIN2, ENKD1, C16orf86, PELI2, THAP11, PSMD7, NUTF2, GPATCH2, ELL3, HSD11B2, AGRP, PIN4P1, NKX2-8, NKX2-1, ZDHHC1, SFTA3, TRADD, B3GNT9,
SLC38A7, SERF2, MIR1282, SERINC4, HYPK, SERF2-C15ORF63, TCF12, FST, NDUFS4, GPR176, FANCM, HERC1, BRMS1L, EIF2S1, PLEK2, EIF3J, EIF3J-DT, CTDSPL2, ERG28, PGPEP1L, HERC2P10, SLIRP, SLIRP-OT1, ALKBH1, SPTLC2,
SNW1, IFT43, PNN, INO80, BTBD1, AARS1, MIR4714, LRRC74A, VASH1, GABARAPL2, ARRDC4, LOC145845, ATP8B4, ITGA2, ZNF592, OIP5-AS1, CHP1, LOC100506172, ADAM21P1, COX16, SYNJ2BP, PLA2G4B, JMJD7-PLA2G4B, MIR4310, CHST5,
RFWD3, CTSG, GZMH, GZMB, FA2H, NDUFAF1, CMA1, CBLN3, MIR3942, TYRO3, ITPKA, PTPN21, HCCAT5, MIR4719, CHST4, ZNF19, ZNF23, HERC2P7, CDH5, LINC00920, BEAN1, CYB5B, NOXRED1, MIR1260A, NGB,
RIPK3, MYZAP, GCOM1, TTC9, HSPB3, SNX18, PCNX1, NFATC4, FLVCR2, AP1G1, HERC2P9, GUCA1C, MIR626, ESRP2, TOGARAM1, NFATC3, MGA, DPEP2, PSKH1, PLA2G15, ZDHHC22, TEX21P, SLC12A6, CCDC32, PHAF1,
CES3, GOT2, CBFB, NRL, CPNE6, WHAMMP3, TRAPPC6B, GOLGA8IP, FAM177A1, ARHGAP5-AS1, PPP2R5E, CMTR2, ACD, PARD6A, RIPOR1, GALK2, GFOD2, STON2, CENPT, SPATA7, ARNT2, SNORA79, GOLM2, WDR72, GABRA5,
SRM, EXOSC10, ATP6V0D1, PAX9, WDR76, MFAP1, PDIA3, CATSPER2P1, SNORA50A, SNORA46, BMF, FSIP1, ZSCAN29, LCMT2, MAPDA, TUBGCP4, PDCD6IPP2, GOLGA6L7, PAPLN, ATP6V1D, SPATA8, HIF1A-AS2, MIA2, MIR4510, PRORP,
MIR581, ESRRB, MIR140, FAM169BP, CSNK1A1P1, ANGEL1, ZNF770, TERF2IP, KARS1, ADAT1, LOC100288846, ANGPTL7, MTOR-AS1, MTOR, IL34, SNORD116-8, PWAR1, SNORD116-6, SNORD116-25, SNORD116-27, SNORD116-21, SNORD116-10, SNORD116-12, SNORD116-24, SNORD116-26,
SNORD116-22, SNORD116-23, SNORD116-28, SNORD116-4, SNORD116-1, SNORD116-20, SNORD116-19, SNORD116-18, SNORD116-11, SNORD116-13, SNORD116-15, SNORD116-14, SNORD116-17, SNORD116-16, SNORD115-1, SNORD115-2, SNORD64, SNORD107, SNORD108, PWARSN, PWAR5, OIP5, SNHG14, SLC28A1, ZC3H14,
RALGAPA1, SNURF, SLC25A21-AS1, SYNJ2BP-COX16, SNORD115-3, SPRED1, NPAP1, NUSAP1, RTF1, EPB42, FBN1, KHNYN, SDR39U1, MIR1972-2, MIR1972-1, ANP32AP1, MIR627, GLG1, CCNDBP1, TMEM62, GPR33, MAPKBP1, TJP1, GOLGA8EP, FAM238C,
CMTM2, CMTM3, CHTF8, HAS3, RDH12, TK2, CKLF, CMTM1, CMTM4, CKLF-CMTM1, MON1B, GSTZ1, SNTB2, POMT2, TMED8, SAMD15, VIPAS39, AHSA1, ACAN, SETD6, NDRG4, GINS3, ADCY4, LTB4R, CIDEB,
LTB4R2, TSLIG3B, RASGRP1, MIR548AE2, G2E3, LINC02694, NYNRIN, SNORD115-47, SNORD115-42, SNORD115-45, SNORD115-44, DNAJA2, CCL22, LINC01148, CHURC1, GPX2, SLC7A6, RAB15, MIR4706, FNTB, LOC100506321, CHURC1-FNTB, AKAP5, ZBTB25, DDX28,
SNORD115-41, SNORD115-23, SNORD115-22, SNORD115-25, SNORD115-24, SNORD115-26, SNORD115-28, SNORD115-40, SNORD115-37, SNORD115-33, SNORD115-30, PWAR4, SNORD115-34, SNORD115-35, SNORD115-38, SNORD115-39, SNORD115-48, SNORD115-31, SNORD115-32, ZBTB1, HSPA2, PPP1R36, ISM2, FLRT2, FRMD6,
KATNBL1, MYO1E, SERTAD4BP, MTHFD1, TMEM266, ARL2BP, CARMIL3, OTUD7A, DTHD1, TRMT61A, CKB, BAG5, COA8, RHOJ, CARMIL2, EIF5, SNORA28, FITM1, DCAF11, EMC9, PSME2, PSME1, RANBP10, PCK2, TSNAXIP1,
RTN1, GTF2A1, PRSS54, TARDBP, MASP2, SIAH1, LOC100507577, CLEC14A, SSTR1, ABCC11, TTC8, ANKRD9, MIR4309, CAPNS2, MAP1A, ZFYVE21, N4BP1, MAX, XRCC3, KLC1, ZFP36L1, LINC00929, SLC12A1, TMEM170A, DCAF5,
RD3L, TDP1, SNORD116-5, SNORD116-7, SNORD116-2, MEIS2, C14orf180, SNORD116-9, SNORD116-3, TMEM179, MTSS2, SNORD116-29, WDR59, STARD9, HAUS2, LRRC57, CTRB1, CTRB2, CDAN1, SNAP23, TTBK2, ZNF106, CAPN3, UBIAD1, TUBGCP5,
MAD2L2, FBXO2, FBXO6, FBXO44, DISP3, NOP9, UBR1, DNAJC16, GANC, VPS39, TMEM87A, MIR138-2, HISLA, DTD2, UTP4, LINC00605, TNFAIP2, SNORD115-20, MIR624, PSME3IP1, RSPRY1, LOC100506071, DHODH, COQ9, POLR2C,
CCDC102A, DOK4, ADGRG1, ADGRG5, CCL17, CIAPIN1, MIR4708, NETO2, FUT8-AS1, BATF, OTX2-AS1, SMPD3, SLC7A6OS, BAZ1A, DUS2, SNORD115-27, NUDT7, LIPC, ATP5MJ, ZFYVE26, STRN3, HDIP1, CTCF, RNF31, CHMP4A,
NEDD8, NEDD8-MDP1, REC8, TM9SF1, IPO4, GMPR2, TSSK4, MDP1, TINF2, IRF9, EGLN3, USB1, ZNF319, MMP15, CFAP263, CSNK2A2, CFAP20, HLA-DQB1, FRMD5, CTRC, CASP9, CIROZ, TSHR, EFHD2, DPH6,
SLC6A12, MIR4503, FAM227B, SLC6A2, ADGRG3, ICE2, LPCAT2, MOK, TGM7, NIPA1, CINP, ZNF839, TP53BP1, PWRN1, CALM1, PPP1R13B-DT, PPP1R13B, MYLK3, ORC6, VPS35, GPHB5, PLA2G4D, MCTP2, FGD5-AS1, MRPS25,
GALNT16, MIR4710, VESTAR, INF2, ADSS1, ZBTB42, AKT1, SIVA1, AQR, PSMC1, FBXO33, PPP2R5C, LTBP2, TDRD9, SLC8A3, TMEM231, CLEC18A, DRAXIN, MIR5586, RABGGTA, TGM1, DHRS1, VAC14-AS1, LOC642846, NTRK3,
CES2, EXOC3L4, BBS2, MT3, MT4, MT2A, MT1L, MT1M, MT1E, MT1A, MT1DP, MT1JP, MT1F, MT1B, SLC12A3, MT1X, MT1H, MT1G, HERPUD1, MT1IP, APOOP5, LINC00239, GPR65, SYCE1L, FNDC10,
MIB2, ZNF276, TMEM51-AS1, CLEC3A, SPATA2L, VPS9D1-AS1, CHMP1A, SPATA33, VPS9D1, SNORD115-14, SNORD115-16, SNORD115-17, SNORD115-21, CDK10, SNORD115-18, SNORD115-19, SNORD115-15, SNORD115-13, KATNB1, DPEP1, CPNE2, SLC22A31, CDH15, LOC400558, COCH,
SCFD1, PKD1L3, PMFBP1, CX3CL1, MIR429, MIR200A, MIR200B, MIR1247, DIO3, DIO3OS, CCDC196, LINC00304, GPT2, LINC01551, FOXG1, PLEKHG3, HERC2P2, MARK3, LINC01342, CPTP, TAS1R3, DVL1, NPPA, NPPA-AS1, NPPB,
INTS11, MXRA8, PUSL1, SYT16, AP4S1, HEATR5A, KIAA2013, HECTD1, CELA2B, SNAPC1, TANGO6, ARHGAP5, C1QTNF12, B3GALT6, TMEM121, CBLN1, C16orf78, PRAMEF16, LRFN5, SCNN1D, KLHL17, LONP2, HES4, PLEKHN1, PERM1,
ISG15, PATL2, NOC2L, SAMD11, EIF2AK4, WDR20, HSP90AA1, FHAD1, MIR4715, ACAP3, TECPR2, METTL6, SH3BP5-AS1, COL6A4P1, CAPN7, MYO9A, PRAMEF17, LOC100190986, NPIPB3, SRP54, KIF26A, ASPG, MIR203A, MIR203B, NR2C2,
CRIP1, CRIP2, TEDC1, GPR68, MTA1, TEX22, CFDP1, DFFA, CEP170B, PLD4, AHNAK2, GPR132, SLC35F4, CDCA4, CDIN1, NRDE2, UPK3B, AGTRAP, MTHFR, SPTBN5, ADAMTS18, TGM5, ESR2, AMFR, NUDT21,
OGFOD1, TIMP4, TMEM229B, SSU72, SPTB, ATAD3A, TMEM240, ZFP90, CNOT1, DRC7, SNORD68, GARIN2, CDH11, SIPA1L1, CETP, ACSF3, MIR3935, GNAO1-AS1, LOC283856, GNAO1, SYNE2, LOC148413, MRPL20, CCNL2, AURKAIP1,
AVEN, VWA1, ANKRD65, TMEM278, CLCN6, CDT1, APRT, NLRC5, UBE3A, TNFRSF18, FOXA1, ANKRD26P1, TTLL10, UBE2J2, MIIP, FOXN3-AS2, ABCC12, TC2N, CATSPERB, PRAMEF19, LOC391003, BTBD6, PACS2, DAAM1, NDN,
SPG11, RCOR1, LOC100130417, IRX6, EAF1, MKRN3, MIR4508, SLC7A5P2, CORT, CENPS-CORT, CENPS, PGD, FANCA, PRAMEF20, PRKD1, SNORD113-1, MEG8, SNORD113-2, SNORD114-1, SNORD114-6, SNORD114-5, SNORD114-4, MIR337, MIR136, MIR665,
MIR493, MIR2392, MIR433, MIR432, MIR431, SNORD113-9, SNORD113-4, SNORD113-5, SNORD113-6, SNORD113-7, RTL1, MIR127, SNORD114-3, SNORD114-2, RBSN, FGD5, WWP2, NUDT14, JAG2, DLK1, CLBA1, SMOC1, LOC283683, DHRS4, EML5,
LINC00642, DTX2P1-UPK3BP1-PMS2P11, PHKB, NUP93, CNTNAP4, CFAP107, DHRS3, AADACL4, AMN, RNU6-48P, MIR4632, PALS1, MIR4307, TXNL4B, ZNF778, PDXDC2P-NPIPB14P, PRMT7, TMEM51, ATAD3C, ATAD3B, DGLUCY, SNORA11B, PABPN1L, TRAPPC2L, CELA2A,
SHCBP1, SDF4, TNFRSF4, VAT1L, VAC14, PPIP5K1, SPMIP8, CASZ1, PPP4R3A, CNGB1, BRF1, CDH8, MAGEL2, MMP2, B2M, CDH3, GRIP2, UBE2Q2P2, CCDC174, MIR379, SNORD114-31, SNORD114-30, MIR411, MIR380, SNORD114-27,
SNORD114-28, SNORD114-29, MIR299, MKRN2OS, SH3BP5, SMG1P3, NIPA2, TSEN2, SNORD114-14, SNORD114-8, SNORD114-9, SNORD114-7, SNORD114-19, SNORD114-18, SNORD114-13, SNORD114-12, SNORD114-11, SNORD114-10, SNORD114-17, SNORD114-16, SNORD114-15, MIR770, MEG3, FAM41C, ITGA1,
TMEM52, CALML6, CES1P2, NDUFB1, CPSF2, ATXN3, PRAMEF12, PDPN, SPG7, RPL32, SNORA7A, TMEM40, AADACL3, PLEKHH1, CPNE7, TMEM63C

Gene set: SNU1272
cell line derived from kidney (Cancer Cell Line Encyclopedia)
